D-ribulose-phosphate 3-epimerase activity
Candida albicans SC5314, Gene Ontology annotations

Catalysis of the reaction: D-ribulose 5-phosphate = D-xylulose 5-phosphate.

Identifier: GO:0004750
Parent terms: is a racemase and epimerase activity, acting on carbohydrates and derivatives
Aspect: molecular function
Evidence codes: IBA biological aspect of ancestor

Genes annotated directly (1):
- CAALFM_C700150WA (ribulose-phosphate 3-epimerase): enables, IBA
